Flag_leaf
Homo sapiens, Enrichr library Jensen TISSUES

Set type: genes or proteins expressed in a tissue or cell type
Resource: http://tissues.jensenlab.org/

Genes (13):
DNAJC21 GMPR FBXO11 MXD3 LMBR1 ZCCHC17 SLC13A4 PLEKHB1 EDIL3 PRXL2A GPC2 SPX HLA-DRB5
